Organism: Mus musculus
Source: miEAA, GO Annotations indirect mature

microRNAs (21):
- mmu-miR-466i-3p
- mmu-miR-20b-5p
- mmu-miR-329-3p
- mmu-miR-340-5p
- mmu-miR-106a-5p
- mmu-miR-34a-5p
- mmu-miR-381-3p
- mmu-miR-146a-5p
- mmu-miR-29b-3p
- mmu-miR-16-5p
- mmu-miR-15a-5p
- mmu-miR-362-3p
- mmu-miR-126a-3p
- mmu-miR-499-5p
- mmu-miR-17-5p
- mmu-miR-17-3p
- mmu-miR-539-3p
- mmu-miR-93-5p
- mmu-miR-466f-3p
- mmu-miR-150-5p
- mmu-miR-20a-5p

microRNA set: vascular endothelial growth factor receptor 1 binding (GO:0043183)
